Relations of Homo sapiens MYL4 in curated interaction databases, through Pathway Commons

MYL4 interacts with ADGRG2 (HPRD) [PMID 15174051]; ADRA1B (HPRD) [PMID 15174051]; AGA (HPRD) [PMID 15174051]; AGO2 (BioGRID) [PMID 25681748]; AHSG (HPRD) [PMID 15174051]; ALB (IntAct/BioGRID/HPRD) [PMID 15174051]; AMPD3 (HPRD) [PMID 15174051]; AP1M1 (HPRD) [PMID 15174051]; AP4E1 (HPRD) [PMID 15174051]; APOA1 (HPRD) [PMID 15174051]; APOA2 (HPRD) [PMID 15174051]; APOA4 (HPRD) [PMID 15174051]; APOC1 (HPRD) [PMID 15174051]; APOC2 (HPRD) [PMID 15174051]; APOC3 (HPRD) [PMID 15174051]; APOE (HPRD) [PMID 15174051]; ATM (HPRD) [PMID 15174051]; BBC3 (HPRD) [PMID 15174051]; CABLES1 (HPRD) [PMID 15174051]; CAMKK2 (BioGRID) [PMID 33961781]; CAMTA1 (HPRD) [PMID 15174051]; CDC42 (BioGRID) [PMID 33961781]; CDC45 (HPRD) [PMID 15174051]; CDCP1 (HPRD) [PMID 15174051]; CEP44 (HPRD) [PMID 15174051].
MYL4 interacts with CFB (HPRD) [PMID 15174051]; CFD (HPRD) [PMID 15174051]; CFH (HPRD) [PMID 15174051]; CHKB (HPRD) [PMID 15174051]; CLCA2 (HPRD) [PMID 15174051]; CNOT1 (HPRD) [PMID 15174051]; CRB1 (HPRD) [PMID 15174051]; CROT (HPRD) [PMID 15174051]; CST3 (HPRD) [PMID 15174051]; CTSL (HPRD) [PMID 15174051]; CUL5 (BioGRID) [PMID 31253590]; DCD (HPRD) [PMID 15174051]; DERL1 (HPRD) [PMID 15174051]; DGKG (HPRD) [PMID 15174051]; DICER1 (HPRD) [PMID 15174051]; DMD (HPRD) [PMID 15174051]; F2 (HPRD) [PMID 15174051]; F7 (HPRD) [PMID 15174051]; FGA (HPRD) [PMID 15174051]; FILIP1 (BioGRID) [PMID 33961781]; FN1 (IntAct/BioGRID/HPRD) [PMID 15174051, 19738201]; GABBR1 (HPRD) [PMID 15174051]; GARIN5B (HPRD) [PMID 15174051]; GCN1 (HPRD) [PMID 15174051]; GFAP (HPRD) [PMID 15174051].
MYL4 interacts with GJC2 (HPRD) [PMID 15174051]; GRAP2 (HPRD) [PMID 15174051]; GSN (HPRD) [PMID 15174051]; HP (HPRD) [PMID 15174051]; HPX (HPRD) [PMID 15174051]; IGDCC4 (HPRD) [PMID 15174051]; IGHG1 (HPRD) [PMID 15174051]; IGKC (HPRD) [PMID 15174051]; IQGAP1 (BioGRID) [PMID 33961781]; IQGAP3 (BioGRID) [PMID 33961781]; ITGA2 (HPRD) [PMID 15174051]; ITGA4 (BioGRID) [PMID 22623428]; ITGB5 (HPRD) [PMID 15174051]; ITIH1 (HPRD) [PMID 15174051]; JARID2 (HPRD) [PMID 15174051]; KCNMA1 (HPRD) [PMID 15174051]; KLK3 (HPRD) [PMID 15174051]; KRT1 (HPRD) [PMID 15174051]; KRT10 (HPRD) [PMID 15174051]; KRT13 (HPRD) [PMID 15174051]; KRT14 (HPRD) [PMID 15174051]; KRT16 (HPRD) [PMID 15174051]; KRT5 (HPRD) [PMID 15174051]; KRT6A (HPRD) [PMID 15174051]; KRT6B (HPRD) [PMID 15174051].
MYL4 interacts with KRT9 (HPRD) [PMID 15174051]; LAT (HPRD) [PMID 15174051]; LDB3 (HPRD) [PMID 15174051]; MIA2 (HPRD) [PMID 15174051]; MYL1 (BioGRID) [PMID 33961781]; MYL3 (BioGRID) [PMID 33961781]; MYO18A (BioGRID) [PMID 33961781]; NCOA3 (HPRD) [PMID 15174051]; NLRC4 (HPRD) [PMID 15174051]; NPHS1 (HPRD) [PMID 15174051]; NR2C2 (BioGRID) [PMID 30463901]; OBSL1 (HPRD) [PMID 15174051]; OR2T6 (HPRD) [PMID 15174051]; OR3A2 (HPRD) [PMID 15174051]; OR8D2 (HPRD) [PMID 15174051]; OSBPL11 (BioGRID) [PMID 33961781]; OSBPL9 (BioGRID) [PMID 33961781]; PALB2 (HPRD) [PMID 15174051]; PCDH1 (HPRD) [PMID 15174051]; PCED1B (HPRD) [PMID 15174051]; PDE4B (HPRD) [PMID 15174051]; PDZRN4 (HPRD) [PMID 15174051]; PEG3 (HPRD) [PMID 15174051]; PF4V1 (HPRD) [PMID 15174051]; PLA2G4F (HPRD) [PMID 15174051].
MYL4 interacts with PLAG1 (HPRD) [PMID 15174051]; POU6F2 (HPRD) [PMID 15174051]; PPBP (HPRD) [PMID 15174051]; PRG4 (HPRD) [PMID 15174051]; PRSS3 (HPRD) [PMID 15174051]; PYROXD2 (IntAct/BioGRID) [PMID 21988832]; QTRT2 (HPRD) [PMID 15174051]; RANBP2 (HPRD) [PMID 15174051]; RANBP3 (HPRD) [PMID 15174051]; RESF1 (HPRD) [PMID 15174051]; RLF (HPRD) [PMID 15174051]; RYR2 (HPRD) [PMID 15174051]; SACS (HPRD) [PMID 15174051]; SCAF1 (HPRD) [PMID 15174051]; SCN5A (HPRD) [PMID 15174051]; SEC61B (HPRD) [PMID 15174051]; SEMA6C (HPRD) [PMID 15174051]; SERPING1 (HPRD) [PMID 15174051]; SETX (HPRD) [PMID 15174051]; SGO2 (HPRD) [PMID 15174051]; SH3BP5 (HPRD) [PMID 15174051]; SLA2 (HPRD) [PMID 15174051]; SLC1A5 (HPRD) [PMID 15174051]; SLC25A13 (HPRD) [PMID 15174051]; SLC9A8 (HPRD) [PMID 15174051].
MYL4 interacts with SORBS3 (HPRD) [PMID 15174051]; SPAST (HPRD) [PMID 15174051]; SPATA31A7 (HPRD) [PMID 15174051]; ST13 (HPRD) [PMID 15174051]; THRAP3 (HPRD) [PMID 15174051]; TIAM1 (HPRD) [PMID 15174051]; TLN2 (HPRD) [PMID 15174051]; TMEM115 (HPRD) [PMID 15174051]; TRAPPC11 (HPRD) [PMID 15174051]; TSC22D1 (HPRD) [PMID 15174051]; TTN (HPRD) [PMID 15174051]; TTPAL (HPRD) [PMID 15174051]; TTR (HPRD) [PMID 15174051]; UBE3B (BioGRID) [PMID 33961781]; VCAM1 (IntAct/BioGRID) [PMID 19738201, 22623428]; ZNF232 (HPRD) [PMID 15174051]; ZNF292 (HPRD) [PMID 15174051].